Organism: Homo sapiens
Source: miEAA, GO Annotations indirect mature

microRNAs (5):
- hsa-miR-181a-5p
- hsa-miR-22-3p
- hsa-miR-335-5p
- hsa-miR-548m
- hsa-miR-675-5p

microRNA set: acetylspermidine deacetylase activity (GO:0047611)
